presynaptic vesicle cluster variant
Caenorhabditis elegans, WormBase phenotype annotations

Animals display variations in the organization, accumulation or distribution of transmitter-containing membrane-bound organelles (synaptic vesicles) compared to that observed in control animals.

Identifier: WBPhenotype:0000102
Parent terms: is a presynaptic region physiology variant; is a presynaptic region morphology variant
Child terms with annotated genes: presynaptic vesicle cluster localization variant (16)

Genes whose perturbation gives this phenotype (6):
- cla-1 (Protein clarinet): (allele) WBPaper00053377
- dyci-1 (WD_REPEATS_REGION domain-containing protein): (allele) WBPaper00064723
- pxf-1 (Rap guanine nucleotide exchange factor;Rap guanine nucleotide exchange factor 2): (allele) WBPaper00064955
- syg-2 (Nephrin;Synaptogenesis protein syg-2): (RNAi) WBPaper00006489
- unc-40 (Netrin receptor unc-40): (allele) WBPaper00041932
- uncp-18 (Syntaxin-binding protein 1): (allele) WB:WBVar00249569

Further genes annotated to more specific terms (16):
abi-1, ced-10, ced-5, mig-10, plr-1, rab-3, snn-1, syd-2, syd-9, T10A3.2, T10A3.5, tba-1, unc-10, unc-104, unc-26, unc-5
